# G2/M transition of mitotic cell cycle (GO:0000086)

Organism: Mus musculus
Source: miEAA, GO Annotations indirect mature

microRNAs (113):
mmu-let-7b-5p mmu-miR-105 mmu-miR-106a-5p mmu-miR-10a-5p mmu-miR-10b-5p mmu-miR-1195 mmu-miR-1199-5p mmu-miR-124-3p mmu-miR-125b-2-3p mmu-miR-135a-5p mmu-miR-138-5p mmu-miR-148a-3p mmu-miR-148b-3p mmu-miR-150-5p mmu-miR-152-3p mmu-miR-15a-5p mmu-miR-16-5p mmu-miR-17-5p mmu-miR-1843a-5p mmu-miR-1896 mmu-miR-1929-5p mmu-miR-1960 mmu-miR-1971 mmu-miR-1981-5p mmu-miR-1a-3p
mmu-miR-1b-5p mmu-miR-200b-3p mmu-miR-201-5p mmu-miR-20a-5p mmu-miR-22-3p mmu-miR-24-3p mmu-miR-26a-5p mmu-miR-290a-5p mmu-miR-291a-3p mmu-miR-292a-5p mmu-miR-294-3p mmu-miR-295-3p mmu-miR-297b-3p mmu-miR-298-5p mmu-miR-301b-3p mmu-miR-302a-3p mmu-miR-302b-3p mmu-miR-302d-3p mmu-miR-3065-5p mmu-miR-3067-5p mmu-miR-3072-3p mmu-miR-3073a-5p mmu-miR-3082-5p mmu-miR-3087-3p mmu-miR-3089-5p
mmu-miR-30a-5p mmu-miR-30e-5p mmu-miR-3106-5p mmu-miR-3110-5p mmu-miR-3113-5p mmu-miR-329-3p mmu-miR-331-3p mmu-miR-339-5p mmu-miR-340-5p mmu-miR-344d-3p mmu-miR-344e-3p mmu-miR-3470a mmu-miR-3470b mmu-miR-34b-3p mmu-miR-3572-3p mmu-miR-362-3p mmu-miR-362-5p mmu-miR-363-5p mmu-miR-410-3p mmu-miR-425-5p mmu-miR-466a-3p mmu-miR-466b-3p mmu-miR-466c-3p mmu-miR-466d-3p mmu-miR-466d-5p
mmu-miR-466e-3p mmu-miR-466f-3p mmu-miR-466i-3p mmu-miR-466i-5p mmu-miR-466k mmu-miR-466l-5p mmu-miR-466m-3p mmu-miR-466n-3p mmu-miR-466o-3p mmu-miR-466p-3p mmu-miR-466q mmu-miR-467f mmu-miR-467g mmu-miR-5119 mmu-miR-5125 mmu-miR-5127 mmu-miR-5135 mmu-miR-541-5p mmu-miR-546 mmu-miR-665-3p mmu-miR-669c-3p mmu-miR-669m-3p mmu-miR-671-3p mmu-miR-687 mmu-miR-6927-3p
mmu-miR-6945-3p mmu-miR-6951-5p mmu-miR-7013-3p mmu-miR-7026-5p mmu-miR-7035-3p mmu-miR-7042-3p mmu-miR-706 mmu-miR-709 mmu-miR-7217-5p mmu-miR-7233-3p mmu-miR-758-3p mmu-miR-7648-5p mmu-miR-7b-5p
